Organism: Homo sapiens
Source: Harmonizome dataset COMPARTMENTS Text-mining Protein Localization Evidence Scores
Set type: cellular component
Association: protein-cellular component associations from automated text-mining of biomedical literature
Measurement: association by text-mining

Genes (177):
TNFRSF6B, TNFSF9, TNFRSF1A, TNFRSF12A, TNFRSF19, TNFRSF9, TNFSF8, CD40, TNFRSF11B, TNFRSF18, TNF, TNFSF4, TNFSF18, TNFRSF14, TRAF5, TNFRSF25, LTBR, FASLG, CD70, TNFRSF10D, TNFRSF1B, CD40LG, TRAF1, TRADD, CD27,
NGFR, TNFSF10, SLIT2, EFCAB5, TNFSF11, TRAF6, TNFRSF11A, CD276, FADD, TANK, CD4, BTLA, TNFRSF10B, KCTD9, RELT, TRAF3, TNFRSF21, TNFRSF10C, NGF, TNFSF12, TNFSF13B, NKIRAS2, TNFRSF4, LTA, CCL28,
TNFRSF13B, NTF4, TNFRSF8, CASP8, TNFSF15, TRAF4, TNFSF14, FAS, PIP4K2B, CD160, FGF1, RPRM, MAP3K1, CTSW, JUN, FOXP3, BEX3, TM4SF4, NFKBIL1, IL2RB, SLC25A30, SUPT16H, GLMN, MAP3K14, EDAR,
ACKR1, TNFRSF10A, FGF22, CACNA2D2, NSMAF, CKS1B, TNFRSF17, TEC, CXCR6, CTLA4, GLIPR1, CHAC1, CCR1, DCXR, FAM3B, MAPK8, TNFRSF13C, CCL4L2, TNFSF13, CCL4L1, MVK, RTEL1, DKK4, PMAIP1, KREMEN1,
CCL2, RBMXL1, DNAJC15, MMP15, MEFV, XCL1, CACNB4, NFATC2IP, KLRB1, CD80, MINDY3, MAP3K4, BDNF, TNFAIP3, ICAM1, CXCL13, MLKL, BCL2L2, TDP2, ATP6V0A1, RBMX, THBS3, IFNL2, RIPK1, CCL17,
ADIPOQ, IL2RA, ERAP1, FGL2, BAG4, RELB, IL33R, DAPP1, BIRC2, BAMBI, IL1R2, SLC50A1, IL31, IL1B, CXCL2, CRADD, IL6R, MAPK9, IFNGR2, ALDH1L1, XAF1, DFFA, KLRD1, IL6, UBE2N,
MMP9, RTN4R, LEFTY2, GZMH, HLA-DRB1, CAPRIN1, NUCB2, TRAPPC9, IL7R, CASP3, ID2, BCL2A1, SORT1, RIPK3, DFFB, POSTN, MAP4K4, CXCL14, RELA, ZFP36, TRAF2, ELOVL6, TUBB2A, PEX5, MAP4K2,
CXCL6, NTF3

Set: tumor necrosis factor receptor superfamily complex
A receptor complex that contains one or more members of the tumor necrosis factor (TNF) receptor superfamily. (Gene Ontology, GO_0002947)
